WNK1 (WNK lysine deficient protein kinase 1)
Homo sapiens, KEA3, Cheng.PPI library

Content: binding partners compiled by Cheng and colleagues

Interacting proteins (58):
AKT1 ARAF ATXN1 BAD BAG3 CGNL1 CHAF1A CLTC COPS5 CPAP CSDE1 EIF3A EPB41L2 FAM13B FAM53C FHOD1 FLNC GLIS2 HDAC9 HIVEP2 IRAG2 KIAA0232 LCP2 MADD MAP2K1
MAP3K2 MAP3K3 ME2 MPHOSPH9 MSL2 MYH9 NEDD4L OXSR1 PFKP PPP1CA PRKAR1A PRKAR1B PVR RANBP9 RAP1GAP2 RASAL3 RIPOR2 SGK1 SLC9A1 SUMO1 SYNPO SYNPO2 SYT2 TNFAIP3 TNRC6A
TNS1 TULP3 WNK2 WWTR1 YWHAE YWHAG YWHAZ ZNF839
